DG(18:3n6/0:0/20:5n3)
Homo sapiens, Harmonizome dataset HMDB Metabolites of Enzymes

Link: http://www.hmdb.ca/metabolites/HMDB56306
Set type: metabolite
Association: protein-metabolite associations by manual literature curation
Measurement: association by literature curation

Genes (108):
AGK AKAP13 ARAF ARHGAP29 ARHGAP45 ARHGEF2 ARHGEF28 AWAT1 AWAT2 BRAF CDC42BPA CDC42BPB CDC42BPG CDIPT CDS1 CDS2 CEL CHPT1 CIT DAGLA DAGLB DEF8 DGAT1 DGAT2 DGAT2L6
DGKA DGKB DGKD DGKE DGKG DGKH DGKI DGKK DGKQ GAL3ST1 GMIP KSR1 KSR2 LIPC LIPE LIPF LIPG LPL MOGAT1 MOGAT2 MOGAT3 MYO9B PCYT1A PGS1 PITPNM1
PLCB1 PLCB2 PLCB3 PLCB4 PLCD1 PLCD3 PLCD4 PLCE1 PLCG1 PLCG2 PLCH1 PLCH2 PLCZ1 PLEKHM1 PLEKHM3 PLPP1 PLPP2 PLPP3 PNLIP PNLIPRP1 PNLIPRP2 PNLIPRP3 PNPLA2 PNPLA3 PNPLA4
PRKCA PRKCB PRKCD PRKCE PRKCG PRKCH PRKCI PRKCQ PRKCZ PRKD1 PRKD2 PRKD3 RAF1 RAPGEF2 RASGRP1 RASGRP2 RASGRP4 RASSF1 ROCK1 ROCK2 SGMS1 SGMS2 SLC27A1 STAC3 TNS2
TRPC3 TRPC6 TRPC7 UNC13A UNC13B UNC13C VAV2 VAV3
